# dyrk1b

Organism: Homo sapiens
Source: Harmonizome dataset GeneRIF Biological Term Annotations
Set type: biological term
Association: gene-biological term associations from literature-supported statements describing functions of genes
Measurement: association by literature curation

dual-specificity tyrosine-(Y)-phosphorylation regulated kinase 1B. This gene encodes a member of a family of nuclear-localized protein kinases. The encoded protein participates in the regulation of the cell cycle. Expression of this gene may be altered in tumor cells, and mutations in this gene were found to cause abdominal obesity-metabolic syndrome 3. Alternative splicing results in multiple transcript variants. [provided by RefSeq, Jun 2014] (NCBI Entrez Gene Database, 9149)

Genes (3):
CCND1 DYRK1B GSK3B
